microRNA set: Dhx37
Species: Mus musculus
Database: miEAA, miRTarBase mature

microRNAs (18):
mmu-miR-10a-5p, mmu-miR-10b-5p, mmu-miR-1195, mmu-miR-1199-5p, mmu-miR-139-5p, mmu-miR-3082-5p, mmu-miR-3089-5p, mmu-miR-323-5p, mmu-miR-329-3p, mmu-miR-339-5p, mmu-miR-362-3p, mmu-miR-466i-3p, mmu-miR-5135, mmu-miR-665-3p, mmu-miR-706, mmu-miR-709, mmu-miR-759, mmu-miR-804
